Phenotype: Abnormal renal cortex morphology
Species: Homo sapiens
Database: Human Phenotype Ontology gene annotations
Description: An abnormality of the cortex of the kidney.
Identifier: HP:0011035
Synonyms: Abnormality of renal cortex morphology
Parent terms: is a Abnormal renal morphology
Child terms with annotated genes: Renal corticomedullary cysts (9); Renal cortical cysts (20); Renal cortical atrophy (1); Abnormal renal corticomedullary differentiation (23); Abnormal renal corpuscle morphology (221)

Genes with this phenotype in their diseases (1):
- ZNF699 (zinc finger protein 699): DEGCAGS syndrome (OMIM:619488, 1/13)

Further genes annotated to more specific terms (260):
ARHGDIA, SEC61A1, MT-TH, NUP133, XPNPEP3, VPS33B, CRB2, GATA3, NPHP1, PRTN3, MAX, COQ7, C4B, IRAK1, FASLG, BSND, PIGQ, SPRY2, MUC1, CD81, MT-TV, MECP2, VHL, SDHC, DKC1,
NAA10, CR2, NUP37, SLC7A7, IL23R, WDR73, FAS, TPRKB, BLK, TMEM127, OAS2, SLC37A4, WT1, TULP3, AVIL, WDR4, SLC25A11, SGPL1, TP53RK, CFHR5, KCNQ1OT1, TBC1D8B, NPHS2, MT-CO2, DNASE2,
NEK8, SOX18, CTLA4, TNFSF4, APOE, IL12A, MT-CO1, MT-ND6, KCNE5, IL12A-AS1, TNFAIP3, MMACHC, CASP10, SLC12A1, GGCX, STAT4, PTPN22, CEP83, TMEM67, TRIM8, ERAP1, CLCNKB, CEP290, ITGAM, SCARB2,
REN, CFH, CLCN5, EXOC3L2, MT-ND4, MPDU1, NOP10, INF2, MTX2, HLA-DPB1, GLA, COQ8B, MT-TL1, C1QA, NUP205, MT-ND3, ACTN4, PDCD1, JAK1, WAS, MT-ATP6, PLCE1, COL7A1, FN1, NUP107,
IGF2, ACSL4, COPA, LMNA, SDHA, MYOCD, PXK, FCGR3B, GeneID:105259599, PTPRO, H4C3, IGHG1, MTRR, TRPC6, PAX2, NOS1AP, MT-TQ, PBX1, MT-ND5, VPS33A, MT-TW, TAPBP, IRF5, ADA, GAPVD1,
COL4A5, ARPC5, SDHD, ALMS1, SDHB, PKHD1, ETFA, TLR4, FH, APTX, PLD4, MT-TK, UBE2L3, KLRC4, AMMECR1, DLST, LAMA5, DHX16, LMNB2, NUP85, MIF, COQ2, CD96, KANK2, ITGB4,
KIF1B, LAMB2, SMARCAL1, LAGE3, MEFV, EMP2, NARS2, NPHS1, CD151, ANLN, ZNFX1, COQ6, USP18, INVS, MME, KIAA0586, CCR1, PEX1, MT-ND1, CDKN1C, ETS1, DNASE1, KCNJ1, MT-TS2, ARHGAP24,
RNU7-1, DNMT3A, JAZF1, UMOD, SPP1, IFT140, SLC41A1, PGM3, UBAC2, OSGEP, DGKE, CD2AP, IFNGR1, MT-TF, ETFB, SDHAF2, HLA-DRB1, YRDC, JAG1, CFI, TSC2, C4A, EPAS1, PDCD6IP, KDM2B,
IL6, DAAM2, TNIP1, MAGI2, NPHP4, MT-CO3, SLC12A3, LPIN2, ITGA3, MT-TS1, OCRL, KCNQ1, DCDC2, WDR19, ETFDH, LACC1, NF1, NUP160, KIRREL1, NPHP3, SOCS1, COL4A4, ANKFY1, SKIC3, HLA-B,
HNF1B, G6PC1, DNASE1L3, FAH, FCGR2B, BANK1, APOA4, LMX1B, RET, PLEC, TREX1, FCGR2A, TLR7, MDH2, NIPBL, PSKH1, APOL1, FOXC2, MMP1, KIAA0319L, MYO1E, FOXP3, CLCN7, PEX2, NUP93,
DZIP1L, IFNG, ELP1, HLA-DPA1, IL10, COL4A3, PRKCD, CSPP1, ZAP70, MT-ND2
